GO term: D-lactate dehydrogenase (cytochrome) activity
Species: Arabidopsis thaliana
Database: Gene Ontology annotations
Description: Catalysis of the reaction: (R)-lactate + 2 [Fe(III)cytochrome c] = 2 [Fe(II)cytochrome c] + 2 H+ + pyruvate.
Identifier: GO:0004458
Synonyms: (R)-lactate:ferricytochrome-c 2-oxidoreductase activity
Parent terms: is a oxidoreductase activity, acting on the CH-OH group of donors, cytochrome as acceptor; is a D-lactate dehydrogenase activity
Aspect: molecular function
Evidence codes: EXP inferred from experiment; IBA biological aspect of ancestor; IDA direct assay; IEA electronic annotation

Genes annotated directly (1):
- AT5G06580 (FAD-linked oxidases family protein): enables, EXP PMID:14966218; IDA PMID:19586914; IEA; IBA
